GO term: positive regulation of leukocyte migration
Species: Mus musculus
Database: Gene Ontology annotations
Description: Any process that activates or increases the frequency, rate, or extent of leukocyte migration.
Identifier: GO:0002687
Synonyms: positive regulation of immune cell migration; positive regulation of leucocyte migration; up regulation of leukocyte migration; up-regulation of leukocyte migration; upregulation of leukocyte migration
Parent terms: is a positive regulation of immune system process; is a regulation of leukocyte migration; is a positive regulation of cell migration
Regulates: positively regulates leukocyte migration
Child terms with annotated genes: positive regulation of leukocyte chemotaxis (104); positive regulation of cellular extravasation (23); positive regulation of mononuclear cell migration (101); positive regulation of neutrophil migration (43); positive regulation of eosinophil migration (5)
Aspect: biological process
Evidence codes: IDA direct assay; IEA electronic annotation; IGI genetic interaction; IMP mutant phenotype; ISO sequence orthology; ISS sequence or structural similarity

Genes annotated directly (8):
- Selp (selectin, platelet): acts upstream of or within, IGI with Sele (occurs in peritoneal cavity; positively regulates leukocyte migration) PMID:17114491; IMP (occurs in peritoneal cavity; positively regulates leukocyte migration) PMID:17114491
- Kitl (kit ligand): acts upstream of or within, IDA (positively regulates leukocyte migration) PMID:24068671
- Tnfsf18 (tumor necrosis factor (ligand) superfamily, member 18): involved in, IEA; ISO
- Nckap1l (NCK associated protein 1 like): involved in, ISS; IEA; ISO
- Adora3 (adenosine A3 receptor): acts upstream of or within, IGI with Ada (occurs in lung) PMID:15240734; IMP (occurs in lung) PMID:15240734
- Sele (selectin, endothelial cell): acts upstream of or within, IGI with Selp (occurs in peritoneal cavity; positively regulates leukocyte migration) PMID:17114491
- Tlr2 (toll-like receptor 2): acts upstream of or within, IMP (occurs in peritoneal cavity; positively regulates leukocyte migration) PMID:17114491
- Zp3 (zona pellucida glycoprotein 3): involved in, IDA PMID:18667753

Genes annotated directly: involved in, ISO (9):
Aoc3 Ccl12 Itga4 Madcam1 Mia3 Mmp9 Pecam1 Tnfrsf18 Trp53

Genes annotated directly: involved in, ISO; IEA (6):
Bdkrb1, Ccl2, Itga2, Itga2b, Itgb3, Tacr1

Further genes annotated to more specific terms (146):
Il34, Il1b, F2rl1, Ccl21b, Dnm1l, Rac2, Slamf1, Xcl1, Abl1, Vegfa, Ccl21a, Ccl20, Gas6, Ptk2b, Thbs1, Cx3cl1, Vegfd, Ccl3, Camk1d, C1qbp, Ccl5, Rac1, Cxcl12, Tirap, Selenok,
Dysf, Vegfb, Ccl7, Il1r1, Edn2, Wnk1, Trpv4, Pla2g7, Ccl19, Pgf, Creb3, Pycard, Cd99, Mcu, Aif1, Dapk2, Tnfsf14, Il12a, App, P4hb, Ano6, C3ar1, Lbp, Fpr2, Nedd9,
Ager, Lgmn, Tnfrsf14, Adam10, Pawr, Csf1r, Gpsm3, Trem2, Swap70, Ccr1, Spn, Cd47, Abl2, Ccr6, Ptprj, Stk39, Cxcl13, Mapk3, Cxcl10, Spi1, Mospd2, Tnfsf4, Cx3cr1, Rhoa, Ascl2,
Thbs4, Cd99l2, Jam3, Ptn, Ppbp, Ccr2, Perp, Ptger3, Wnt5a, Edn1, Thy1, Myo1f, Il4, Ccl1, Edn3, Vegfc, Csf1, Mmp14, Ripor2, Il1a, Rtn4, Lyve1, Med23, Plvap, Ccr1l1,
Mrgprb2, Ednra, Calr, Ptafr, Icam1, Ptk2, Defb25, Ccl24, Cmklr1, Zfp580, Akirin1, Pdgfd, Ptger4, Lgals3, F7, Ptgdr2, Ccr7, Ccl27a, Fut4, Il23a, Dock8, Mapk1, Adam17, Trem1, Oxsr1,
Tgfb1, Lgals9, C5ar1, Tmem102, S100a14, Mdk, Mstn, Cxcr2, P2rx4, Cxcl17, Serpine1, Fut7, Cxcl14, Fadd, Hmgb1, Rarres2, Sell, P2ry12, Adam8, Jam2, Cd74
